reelin-mediated signaling pathway
Danio rerio, Gene Ontology annotations

The series of molecular signals initiated by the binding of reelin (a secreted glycoprotein) to a receptor on the surface of a target cell, and ending with the regulation of a downstream cellular process, e.g. transcription.

Identifier: GO:0038026
Synonyms: reeler-mediated signaling pathway; reelin-mediated signal transduction pathway; reelin-mediated signalling pathway
Parent terms: is a cell surface receptor signaling pathway
Aspect: biological process
Evidence codes: ISS sequence or structural similarity

Genes annotated directly (2):
- pafah1b1a (platelet-activating factor acetylhydrolase 1b, regulatory subunit 1a): involved in, ISS
- pafah1b1b (platelet-activating factor acetylhydrolase 1b, regulatory subunit 1b): involved in, ISS
